Organism: Saccharomyces cerevisiae S288C
Source: Gene Ontology annotations
Aspect: molecular function
Further genes annotated only to more specific terms: 2222
Evidence codes: IDA direct assay; IEA electronic annotation

Genes annotated directly (1):
- DIT1 (Dit1p): enables, IDA PMID:8183942

Genes annotated directly: enables, IEA (138):
DLD2 OXP1 FAD1 ADE8 IMD3 IRC3 ATH1 MSH1 TPS3 GPM3 LEU9 SPO11 PYC2 FBP26 PDC6 RAD2 HNT3 GSH1 MEU1 YCH1 ISC1 LYS20 MTR4 RIB1 PCT1
SPE1 HNT1 RCL1 SPE4 PXP1 TPS2 ABZ2 SIS2 IRC7 ARR2 BNA3 MDH1 THI3 MAG1 GPM2 CAB4 YOR283W UBA4 ILV2 CAB3 AAT2 BIO2 POF1 DLD1 RIO1
PNP1 PDC1 CBF5 CYR1 HER2 MGT1 ELP3 MDH2 YLR345W PFK26 NTG1 PET112 EXO1 ICL1 NIT1 CDC43 RIO2 BET2 IMD1 ILV3 LSC1 ECM16 HNT2 PGS1 RAD27
BAT1 PYC1 ICL2 YIL165C DSF1 PTC7 DIN7 DET1 VHS3 MAN2 BAT2 BGL2 SPE3 YHI9 LYS21 IMD4 IMD2 NGL3 AAT1 TAT2 TPS1 HIS2 MET16 RAD26 PAD1
PUS5 RAM1 MDH3 ARO1 GPM1 ARO10 LEU4 TYW1 PFK27 MLS1 DAL7 NGL2 ADE13 APN2 ADE3 DLD3 CCR4 NMA2 EHD3 FUM1 PUS6 LIP5 NGL1 NMA1 TSL1
NTG2 PUS4 ECT1 OGG1 GLC3 ARG4 YAR075W FMP41 PDC5 MIS1 LSC2 SPO14 GLN1

GO term: catalytic activity
Catalysis of a biochemical reaction at physiological temperatures. In biologically catalyzed reactions, the reactants are known as substrates, and the catalysts are naturally occurring macromolecular substances known as enzymes. Enzymes possess specific binding sites for substrates, and are usually composed wholly or largely of protein, but RNA that has catalytic activity (ribozyme) is often also regarded as enzymatic.
Identifier: GO:0003824
Synonyms: enzyme activity
Parent terms: is a molecular_function
Child terms with annotated genes: cyclase activity (1); oxidoreductase activity (338); transferase activity (916); hydrolase activity (915); lyase activity (112); isomerase activity (191); ligase activity (121); demethylase activity (5); catalytic activity, acting on a protein (624); catalytic activity, acting on a nucleic acid (488); deacylase activity (35); non-ribosomal peptide synthetase activity (1)
